# regulation of mesodermal cell fate specification

Organism: Caenorhabditis elegans
Source: Gene Ontology annotations
Aspect: biological process
Evidence codes: IGI genetic interaction; IMP mutant phenotype

Any process that modulates the frequency, rate or extent of mesoderm cell fate specification.

Genes annotated directly (23):
- tsp-21 (Tetraspanin-21): involved in, IGI with lin-12 PMID:25978409; IGI with sma-9 PMID:25978409
- sma-3 (Dwarfin sma-3): involved in, IGI with sma-9 PMID:25978409
- cgt-3 (Ceramide glucosyltransferase 3): involved in, IGI with lin-12 PMID:25978409; IGI with sma-9 PMID:25978409; IMP PMID:25978409
- lag-2 (Protein lag-2): involved in, IMP PMID:18036582
- sma-9 (Transcription factor sma-9): involved in, IGI with rnt-1, unc-9, sma-4, sma-2 PMID:16790477; IMP PMID:16790477; IGI with dbl-1, unc-40, sma-3, sma-4 PMID:25978409; IGI with tsp-14, tsp-12, tsp-12 PMID:25978409; 10 more
- daf-4 (Cell surface receptor daf-4;Serine/threonine-protein kinase receptor;receptor protein serine/threonine kinase): involved in, IGI with sma-9 PMID:25978409
- lin-12 (lin-12/Notch intracellular domain): involved in, IGI with sma-9 PMID:18036582; IMP PMID:18036582; IGI with cgt-3 PMID:25978409; IGI with tsp-21 PMID:25978409; 1 more
- tsp-14 (Tetraspanin-14): involved in, IGI with sma-9, tsp-12 PMID:25978409; IGI with sma-9, tsp-12 PMID:28068334
- sel-8 (Protein lag-3): involved in, IMP PMID:18036582
- sma-10 (Leucine-rich repeats and immunoglobulin-like domains protein sma-10): involved in, IGI with sma-9 PMID:25978409
- mls-2 (Homeobox protein mls-2): involved in, IMP PMID:16107479
- lon-1 (Protein lon-1;SCP domain-containing protein): involved in, IGI with sma-9 PMID:25978409
- lag-1 (Suppressor of hairless protein homolog): involved in, IGI with sma-9 PMID:18036582; IMP PMID:18036582
- bre-5 (Beta-1,3-galactosyltransferase bre-5;Hexosyltransferase): involved in, IGI with sma-9 PMID:25978409; IMP PMID:25978409
- unc-40 (Netrin receptor unc-40): involved in, IGI with sma-9 PMID:25978409; IGI with sup-17, sma-9, sma-9 PMID:28068334
- dbl-1 (Protein dbl-1): involved in, IGI with sma-9 PMID:25978409
- tsp-12 (Tetraspanin-12): involved in, IGI with sma-9 PMID:25978409; IGI with sma-9, tsp-14 PMID:25978409; IGI with sma-9, tsp-14 PMID:28068334
- sel-7 (Putative transcription factor sel-7): involved in, IGI with lin-12 PMID:15020414
- unc-130 (Forkhead box protein unc-130): involved in, IMP PMID:29155044
- sup-17 (Disintegrin and metalloproteinase domain-containing protein 10 homolog): involved in, IGI with sma-9 PMID:28068334; IGI with sma-9, unc-40 PMID:28068334
- sma-4 (Dwarfin sma-4;MH2 domain-containing protein): involved in, IGI with sma-9 PMID:25978409
- lon-2 (LONg): involved in, IGI with sma-9 PMID:25978409
- sma-2 (Dwarfin sma-2;MH2 domain-containing protein): involved in, IGI with sma-9 PMID:25978409

Further genes annotated to more specific terms (8):
ceh-20 fozi-1 hlh-1 let-381 lin-39 mab-5 sem-2 sys-1

Identifier: GO:0042661
Parent terms: is a regulation of cell fate specification; is a regulation of mesodermal cell differentiation; is a regulation of animal organ morphogenesis
Regulates: regulates mesodermal cell fate specification
Child terms with annotated genes: positive regulation of mesodermal cell fate specification (10)
